# tRNA exon ligation

Organism: Gallus gallus
Source: Gene Ontology annotations
Aspect: biological process
Evidence codes: IEA electronic annotation

An RNA exon ligation process that rejoins two exons of a pre-tRNA which has had the intron removed.

Genes annotated directly (3):
- ZBTB8OS (zinc finger and BTB domain containing 8 opposite strand): involved in, IEA
- PYROXD1 (pyridine nucleotide-disulphide oxidoreductase domain 1): involved in, IEA
- RTCB (RNA 2',3'-cyclic phosphate and 5'-OH ligase): involved in, IEA

Identifier: GO:0000968
Parent terms: is a RNA exon ligation; part of tRNA splicing, via endonucleolytic cleavage and ligation
